Organism: Homo sapiens
Source: Enrichr library PFOCR Pathways 2023
Set type: genes read from a pathway figure of a published paper
Resource: https://pfocr.wikipathways.org/

Genes (10):
- FAS (Fas cell surface death receptor)
- CDK6 (cyclin dependent kinase 6)
- BAX (BCL2 associated X, apoptosis regulator)
- BID (BH3 interacting domain death agonist)
- CASP3 (caspase 3)
- CASP9 (caspase 9)
- CDK4 (cyclin dependent kinase 4)
- CDK2 (cyclin dependent kinase 2)
- MYC (MYC proto-oncogene, bHLH transcription factor)
- CASP8 (caspase 8)

Gene set: PMC6953055 F3
Study: PMC6953055
